Disease: metabolic dysfunction-associated steatotic liver disease
Species: Homo sapiens
Database: Alliance of Genome Resources disease annotations
Description: A steatotic liver disease characterized by at least one of five specified cardiometabolic risk factors and no other discernible cause with normal to no alcohol use. The five cardiometabolic risk factors are: (1) higher than normal body mass index or waist circumference; (2) higher than normal serum glucose or glycated hemoglobin level, or type 2 diabetes; (3) higher than normal blood pressure or hypertensive treatment; (4) higher than normal plasma triglycerides or lipid lowering treatment; and (5) lower than normal plasma high-density lipoprotein cholesterol.
Identifier: DOID:0080208
Synonyms: MAFLD; MASLD; metabolic-associated fatty liver disease; metabolic dysfunction-associated fatty liver disease; metabolic dysfunction-related steatotic liver disease; NAFL
Parent terms: is a steatotic liver disease
Child terms with annotated genes: metabolic dysfunction-associated steatohepatitis (63)
Evidence codes: IAGP association of genotype and phenotype; IDA direct assay; IEA electronic annotation; IEP expression pattern; IMP mutant phenotype

Associated genes (134):
- SCD (stearoyl-CoA desaturase): marker via orthology, IEA based on Scd (Rno)
- MLYCD (malonyl-CoA decarboxylase): marker via orthology, IEA based on Mlycd (Rno)
- RARRES2 (retinoic acid receptor responder 2): marker, IEP PMID:23507574 | marker via orthology, IEA based on Rarres2 (Rno)
- NFE2L2 (NFE2 like bZIP transcription factor 2): implicated via orthology, IEA based on Nfe2l2 (Rno)
- ADIPOR2 (adiponectin receptor 2): marker, IEP PMID:19422483 | marker via orthology, IEA based on Adipor2 (Rno) | implicated, IAGP PMID:25345946
- ALDH1L2 (aldehyde dehydrogenase 1 family member L2): implicated via orthology, IEA based on Aldh1l2 (Mmu)
- UCP2 (uncoupling protein 2): marker, IEP PMID:18308829 | implicated via orthology, IEA based on Ucp2 (Rno)
- ZMPSTE24 (zinc metallopeptidase STE24): implicated via orthology, IEA based on STE24 (Sce)
- ACADM (acyl-CoA dehydrogenase medium chain): marker via orthology, IEA based on Acadm (Rno)
- HTR2A (5-hydroxytryptamine receptor 2A): marker, IEP PMID:33081272
- HADHA (hydroxyacyl-CoA dehydrogenase trifunctional multienzyme complex subunit alpha): marker via orthology, IEA based on Hadha (Rno)
- IGF1 (insulin like growth factor 1): marker via orthology, IEA based on Igf1 (Rno)
- IL1B (interleukin 1 beta): implicated, IAGP PMID:27730688
- PPARGC1A (PPARG coactivator 1 alpha): implicated via orthology, IEA based on Ppargc1a (Rno) | implicated, IAGP PMID:23269818
- IFNA2 (interferon alpha 2): marker, IEP PMID:30602382
- NQO1 (NAD(P)H quinone dehydrogenase 1): marker via orthology, IEA based on Nqo1 (Rno)
- IGF1R (insulin like growth factor 1 receptor): marker via orthology, IEA based on Igf1r (Rno)
- SREBF1 (sterol regulatory element binding transcription factor 1): marker via orthology, IEA based on Srebf1 (Rno)
- ABCB1 (ATP binding cassette subfamily B member 1): marker via orthology, IEA based on Abcb1a (Rno), Abcb1b (Rno)
- ADAMTS13 (ADAM metallopeptidase with thrombospondin type 1 motif 13): marker via orthology, IEA based on Adamts13 (Rno)
- COL1A1 (collagen type I alpha 1 chain): implicated via orthology, IEA based on Col1a1 (Rno)
- SIRT2 (sirtuin 2): implicated via orthology, IEA based on Sirt2 (Rno)
- FASN (fatty acid synthase): marker via orthology, IEA based on Fasn (Rno)
- UBE2B (ubiquitin conjugating enzyme E2 B): implicated via orthology, IEA based on Ubc6 (Dme)
- PGRMC1 (progesterone receptor membrane component 1): implicated via orthology, IEA based on Pgrmc1 (Mmu)
- ACADVL (acyl-CoA dehydrogenase very long chain): marker via orthology, IEA based on Acadvl (Rno)
- SOD2 (superoxide dismutase 2): implicated, IDA PMID:15094225
- APOE (apolipoprotein E): implicated via orthology, IEA based on Apoe (Rno)
- VDR (vitamin D receptor): marker, IEP PMID:27245430
- HFE (homeostatic iron regulator): implicated, IAGP PMID:11473047; IAGP PMID:9453491
- PNPLA3 (patatin like domain 3, 1-acylglycerol-3-phosphate O-acyltransferase): implicated, IAGP PMID:26740948; IAGP PMID:24477042; IAGP PMID:24831885 | implicated via orthology, IEA based on Pnpla3 (Mmu)
- SIRT6 (sirtuin 6): marker via orthology, IEA based on Sirt6 (Rno)
- AKT1 (AKT serine/threonine kinase 1): marker via orthology, IEA based on Akt1 (Rno) | implicated, IAGP PMID:37525829
- CD163 (CD163 molecule): marker, IEP PMID:31027316
- HTR2B (5-hydroxytryptamine receptor 2B): marker, IEP PMID:33081272
- CCR2 (C-C motif chemokine receptor 2): implicated, IAGP PMID:26591766
- MIR20A (microRNA 20a): marker via orthology, IEA based on Mir20a (Rno) | marker, IEP PMID:30030064
- DGAT2 (diacylglycerol O-acyltransferase 2): marker via orthology, IEA based on Dgat2 (Rno) | implicated, IMP PMID:17618857
- RETN (resistin): marker via orthology, IEA based on Retn (Rno)
- SLC22A4 (solute carrier family 22 member 4): marker via orthology, IEA based on Slc22a4 (Rno)
- PHYH (phytanoyl-CoA 2-hydroxylase): marker via orthology, IEA based on Phyh (Rno)
- IRS1 (insulin receptor substrate 1): marker via orthology, IEA based on Irs1 (Rno)
- TG (thyroglobulin): implicated, IDA PMID:30016121
- ACO1 (aconitase 1): implicated via orthology, IEA based on Aco1 (Rno)
- PON2 (paraoxonase 2): marker via orthology, IEA based on Pon2 (Rno)
- KRT18 (keratin 18): marker, IEP PMID:30089409; IEP PMID:30839434 | marker via orthology, IEA based on Krt18 (Rno)
- MTTP (microsomal triglyceride transfer protein): implicated, IAGP PMID:15094225
- MIR34A (microRNA 34a): marker, IEP PMID:27077736
- SIRT1 (sirtuin 1): marker via orthology, IEA based on Sirt1 (Rno) | marker, IEP PMID:22902550; IEP PMID:20033348
- GGT1 (gamma-glutamyltransferase 1): marker, IEP PMID:23730648
- HMGCR (3-hydroxy-3-methylglutaryl-CoA reductase): marker via orthology, IEA based on Hmgcr (Rno)
- SIRT4 (sirtuin 4): marker via orthology, IEA based on Sirt4 (Rno)
- GSTK1 (glutathione S-transferase kappa 1): marker via orthology, IEA based on Gstk1 (Rno)
- PPARGC1B (PPARG coactivator 1 beta): marker via orthology, IEA based on Ppargc1b (Rno)
- GPT2 (glutamic--pyruvic transaminase 2): marker, IEP PMID:22922605
- TLR9 (toll like receptor 9): marker, IEP PMID:28687713
- ABCG8 (ATP binding cassette subfamily G member 8): marker via orthology, IEA based on Abcg8 (Rno)
- FTO (FTO alpha-ketoglutarate dependent dioxygenase): marker via orthology, IEA based on Fto (Rno)
- MTHFR (methylenetetrahydrofolate reductase): implicated, IAGP PMID:17563923; IAGP PMID:24488901
- ADIPOQ (adiponectin, C1Q and collagen domain containing): marker, IEP PMID:18713296; IEP PMID:15239085 | marker via orthology, IEA based on Adipoq (Rno) | implicated, IAGP PMID:22269154; IAGP PMID:26042596
- SIDT2 (SID1 transmembrane family member 2): implicated via orthology, IEA based on Sidt2 (Mmu)
- GPAM (glycerol-3-phosphate acyltransferase, mitochondrial): marker via orthology, IEA based on Gpam (Rno)
- ABCC3 (ATP binding cassette subfamily C member 3): marker via orthology, IEA based on Abcc3 (Rno)
- CCL2 (C-C motif chemokine ligand 2): marker via orthology, IEA based on Ccl2 (Rno) | marker, IEP PMID:24927058
- MIR155 (microRNA 155): marker, IEP PMID:27832630
- EZH2 (enhancer of zeste 2 polycomb repressive complex 2 subunit): marker via orthology, IEA based on Ezh2 (Rno)
- HPR (haptoglobin-related protein): marker via orthology, IEA based on Hp (Rno)
- MIR122 (microRNA 122): marker, IEP PMID:35769889
- SIRT3 (sirtuin 3): implicated via orthology, IEA based on Sirt3 (Rno)
- IL1RN (interleukin 1 receptor antagonist): marker, IEP PMID:22027586
- GPT (glutamic--pyruvic transaminase): marker, IEP PMID:24768200; IEP PMID:22922605
- CCL5 (C-C motif chemokine ligand 5): marker via orthology, IEA based on Ccl5 (Rno) | implicated via orthology, IEA based on Ccl5 (Rno) | marker, IEP PMID:27639593
- ABCG5 (ATP binding cassette subfamily G member 5): marker via orthology, IEA based on Abcg5 (Rno)
- AHCY (adenosylhomocysteinase): implicated via orthology, IEA based on ahcy (Dre)
- ATG7 (autophagy related 7): marker via orthology, IEA based on Atg7 (Rno)
- MFN2 (mitofusin 2): marker via orthology, IEA based on Mfn2 (Rno)
- ATP5F1A (ATP synthase F1 subunit alpha): implicated via orthology, IEA based on Atp5f1a (Rno)
- UBR2 (ubiquitin protein ligase E3 component n-recognin 2): implicated via orthology, IEA based on Ubr1 (Dme)
- XBP1 (X-box binding protein 1): marker via orthology, IEA based on Xbp1 (Rno)
- FOXO1 (forkhead box O1): implicated via orthology, IEA based on Foxo1 (Rno)
- IL10 (interleukin 10): marker, IEP PMID:25894568
- IL13 (interleukin 13): marker, IEP PMID:18802068
- ABCC2 (ATP binding cassette subfamily C member 2): implicated, IAGP PMID:18926681
- BECN1 (beclin 1): marker via orthology, IEA based on Becn1 (Rno)
- SLC27A1 (solute carrier family 27 member 1): implicated via orthology, IEA based on Fatp2 (Dme)
- GSR (glutathione-disulfide reductase): marker via orthology, IEA based on Gsr (Rno)
- HP (haptoglobin): marker, IEP PMID:21806828 | marker via orthology, IEA based on Hp (Rno)
- IGFBP7 (insulin like growth factor binding protein 7): marker via orthology, IEA based on Igfbp7 (Rno)
- ACACA (acetyl-CoA carboxylase alpha): marker via orthology, IEA based on Acaca (Rno)
- IDE (insulin degrading enzyme): marker via orthology, IEA based on Ide (Rno)
- TLR2 (toll like receptor 2): marker via orthology, IEA based on Tlr2 (Rno)
- SAMM50 (SAMM50 sorting and assembly machinery component): implicated, IAGP PMID:26740948
- HAMP (hepcidin antimicrobial peptide): marker, IEP PMID:28051796; IEP PMID:29871592 | marker via orthology, IEA based on Hamp (Rno)
- LPL (lipoprotein lipase): implicated via orthology, IEA based on Lpl (Rno)
- PLA2G7 (phospholipase A2 group VII): marker, IEP PMID:22112193
- NGF (nerve growth factor): marker, IEP PMID:22434756
- G6PD (glucose-6-phosphate dehydrogenase): marker via orthology, IEA based on G6pd (Rno)
- TNF (tumor necrosis factor): marker, IEP PMID:25894568 | marker via orthology, IEA based on Tnf (Rno)
- NTS (neurotensin): marker, IEP PMID:35769889
- ACACB (acetyl-CoA carboxylase beta): marker via orthology, IEA based on Acacb (Rno)
- LEP (leptin): marker, IEP PMID:18713300; IEP PMID:30052309; IEP PMID:20476641 | implicated via orthology, IEA based on Lep (Mmu) | marker via orthology, IEA based on Lep (Rno)
- PLIN2 (perilipin 2): implicated via orthology, IEA based on Lsd2 (Dme)
- CA3 (carbonic anhydrase 3): marker via orthology, IEA based on Ca3 (Rno)
- STAT3 (signal transducer and activator of transcription 3): implicated via orthology, IEA based on Stat3 (Rno)
- ADRB3 (adrenoceptor beta 3): implicated, IAGP PMID:15318095
- PPDPF (pancreatic progenitor cell differentiation and proliferation factor): implicated via orthology, IEA based on Ppdpf (Mmu)
- LEPR (leptin receptor): implicated, IAGP PMID:27257426; IAGP PMID:22215535 | implicated via orthology, IEA based on Lepr (Mmu)
- NR1H4 (nuclear receptor subfamily 1 group H member 4): marker via orthology, IEA based on Nr1h4 (Rno)
- NLRP3 (NLR family pyrin domain containing 3): implicated via orthology, IEA based on Nlrp3 (Mmu)
- AZGP1 (alpha-2-glycoprotein 1, zinc-binding): marker via orthology, IEA based on Azgp1 (Rno)
- ACTB (actin beta): implicated via orthology, IEA based on Actb (Rno)
- SLC22A5 (solute carrier family 22 member 5): marker via orthology, IEA based on Slc22a5 (Rno)
- MAPK8 (mitogen-activated protein kinase 8): marker via orthology, IEA based on Mapk8 (Rno)
- INSR (insulin receptor): implicated via orthology, IEA based on Insr (Rno) | marker via orthology, IEA based on Insr (Rno)
- PSMD7 (proteasome 26S subunit, non-ATPase 7): implicated via orthology, IEA based on Rpn8 (Dme)
- ALDH2 (aldehyde dehydrogenase 2 family member): implicated, IAGP PMID:27214654
- IL6 (interleukin 6): implicated, IAGP PMID:27730688 | marker, IEP PMID:18510618
- CYP2E1 (cytochrome P450 family 2 subfamily E member 1): marker via orthology, IEA based on Cyp2e1 (Rno)
- TFRC (transferrin receptor): marker via orthology, IEA based on Tfrc (Rno)
- JAK2 (Janus kinase 2): implicated via orthology, IEA based on Jak2 (Rno)
- TLR4 (toll like receptor 4): marker via orthology, IEA based on Tlr4 (Rno)
- PLIN5 (perilipin 5): implicated via orthology, IEA based on Lsd2 (Dme)
- MLXIPL (MLX interacting protein like): marker via orthology, IEA based on Mlxipl (Rno)
- UBE2A (ubiquitin conjugating enzyme E2 A): implicated via orthology, IEA based on Ubc6 (Dme)
- SERPINE1 (serpin family E member 1): marker, IEP PMID:25091195
- UBR1 (ubiquitin protein ligase E3 component n-recognin 1): implicated via orthology, IEA based on Ubr1 (Dme)
- NAMPT (nicotinamide phosphoribosyltransferase): marker via orthology, IEA based on Nampt (Rno)
- SLC7A3 (solute carrier family 7 member 3): implicated via orthology, IEA based on slc7a3a (Dre)
- IL18 (interleukin 18): marker, IEP PMID:20422882; IEP PMID:28660148 | marker via orthology, IEA based on Il18 (Rno)
- PLIN3 (perilipin 3): implicated via orthology, IEA based on Lsd2 (Dme)
- IRS2 (insulin receptor substrate 2): marker via orthology, IEA based on Irs2 (Rno)
- PKLR (pyruvate kinase L/R): marker via orthology, IEA based on Pklr (Rno)
- IFNL4 (interferon lambda 4 (gene/pseudogene)): implicated, IAGP PMID:25740255
- PLIN1 (perilipin 1): implicated via orthology, IEA based on Lsd2 (Dme)

Shown not to apply (1):
- IL1B : not implicated, IAGP PMID:27730688

Further genes annotated to more specific terms (43):
ACER3, ADRA2A, AMFR, APOA1, ATG12, ATG5, BIRC3, BNIP3L, CD68, CHIT1, CLDN1, CPT1A, CXCL10, CYP27A1, CYP7A1, GPBAR1, HSPA5, ICAM1, IRF5, KIF12, LBP, MC4R, MIR21, MIR221, MIR222,
MIR223, NFKB1, NOS2, NOX4, NWD1, PCK1, PDGFRB, PINK1, PRKN, RIPK3, SERPINF1, SMAD4, SOD1, SPHK2, TIMP1, UBD, ULK1, VWF
